Gene list: Sarcoma, Spindle Cell
Species: Homo sapiens
Database: Harmonizome dataset DisGeNET Gene-Disease Associations
Link: https://www.disgenet.org/browser/0/1/0/C0205945
Set type: disease
Association: gene-disease associations curated from genetic association studies
Measurement: genetic association by data aggregation from genome-wide association and other genetic association studies

Genes (44):
- AFAP1L1 (actin filament associated protein 1 like 1)
- ATF2 (activating transcription factor 2)
- BRAF (B-Raf proto-oncogene, serine/threonine kinase)
- CDH1 (cadherin 1)
- CHAMP1 (chromosome alignment maintaining phosphoprotein 1)
- CIC (capicua transcriptional repressor)
- CSF2 (colony stimulating factor 2)
- DICER1 (dicer 1, ribonuclease III)
- ETFA (electron transfer flavoprotein subunit alpha)
- ETV6 (ETS variant transcription factor 6)
- FUS (FUS DNA/RNA binding protein)
- GFAP (glial fibrillary acidic protein)
- GPT (glutamic--pyruvic transaminase)
- GSTP1 (glutathione S-transferase pi 1)
- IFNG (interferon gamma)
- IL6 (interleukin 6)
- KRT7 (keratin 7)
- MAML3 (mastermind like transcriptional coactivator 3)
- MCL1 (MCL1 apoptosis regulator, BCL2 family member)
- MDM2 (MDM2 proto-oncogene)
- MET (MET proto-oncogene, receptor tyrosine kinase)
- MGA (MAX dimerization protein MGA)
- MOV10L1 (Mov10 like RNA helicase 1)
- MUC1 (mucin 1, cell surface associated)
- MXD4 (MAX dimerization protein 4)
- NCOA2 (nuclear receptor coactivator 2)
- NF1 (neurofibromin 1)
- NF2 (NF2, moesin-ezrin-radixin like (MERLIN) tumor suppressor)
- NFATC2 (nuclear factor of activated T cells 2)
- NTRK1 (neurotrophic receptor tyrosine kinase 1)
- NTRK3 (neurotrophic receptor tyrosine kinase 3)
- PATZ1 (POZ/BTB and AT hook containing zinc finger 1)
- PAX3 (paired box 3)
- PIK3CA (phosphatidylinositol-4,5-bisphosphate 3-kinase catalytic subunit alpha)
- PRAME (PRAME nuclear receptor transcriptional regulator)
- RREB1 (ras responsive element binding protein 1)
- SEPTIN7 (septin 7)
- SMARCA4 (SWI/SNF related BAF chromatin remodeling complex subunit ATPase 4)
- SOX2 (SRY-box transcription factor 2)
- SOX9 (SRY-box transcription factor 9)
- TFG (trafficking from ER to golgi regulator)
- TNF (tumor necrosis factor)
- TP53 (tumor protein p53)
- VEGFA (vascular endothelial growth factor A)
